GO term: beta-2 adrenergic receptor binding
Species: Macaca mulatta
Database: Gene Ontology annotations
Description: Binding to a beta-2 adrenergic receptor.
Identifier: GO:0031698
Parent terms: is a adrenergic receptor binding
Aspect: molecular function
Evidence codes: IBA biological aspect of ancestor; IEA electronic annotation

Genes annotated directly (3):
- AKAP5 (A-kinase anchoring protein 5): enables, IBA
- NEDD4 (NEDD4 E3 ubiquitin protein ligase): enables, IEA
- NHERF1 (NHERF family PDZ scaffold protein 1): enables, IEA
